microRNA set: Ankrd52
Species: Mus musculus
Database: miEAA, NPInter mature

microRNAs (29):
- mmu-miR-582-3p
- mmu-miR-133b-3p
- mmu-miR-6921-5p
- mmu-miR-34c-3p
- mmu-miR-130b-3p
- mmu-miR-34a-5p
- mmu-miR-1966-5p
- mmu-miR-3072-3p
- mmu-miR-378a-3p
- mmu-miR-130a-3p
- mmu-miR-101a-3p
- mmu-miR-6389
- mmu-miR-449b
- mmu-miR-547-3p
- mmu-miR-342-3p
- mmu-miR-34b-3p
- mmu-miR-301b-3p
- mmu-miR-301a-3p
- mmu-miR-449a-5p
- mmu-miR-130c
- mmu-miR-133a-3p
- mmu-miR-721
- mmu-miR-101b-3p
- mmu-miR-499-5p
- mmu-miR-423-3p
- mmu-miR-684
- mmu-miR-6341
- mmu-miR-9-3p
- mmu-miR-449c-5p
